Organism: Candida parapsilosis CDC317
Source: Gene Ontology annotations
Aspect: biological process
Evidence codes: IEA electronic annotation

Genes annotated directly: acts upstream of or within, IEA (4):
CDC15, CPAR2_602210, DBF2, TEM1

GO term: septation initiation signaling
The series of molecular signals, mediated by the small GTPase Ras, that results in the initiation of contraction of the contractile ring, at the beginning of cytokinesis and cell division by septum formation. The pathway coordinates chromosome segregation with mitotic exit and cytokinesis.
Identifier: GO:0031028
Synonyms: septation initiation network; septation initiation signalling; SIN
Parent terms: is a small GTPase-mediated signal transduction
